Organism: Homo sapiens
Source: Harmonizome dataset HMDB Metabolites of Enzymes
Set type: metabolite
Association: protein-metabolite associations by manual literature curation
Measurement: association by literature curation

Genes (34):
- PLB1 (phospholipase B1)
- CD36 (CD36 molecule (CD36 blood group))
- DGAT2 (diacylglycerol O-acyltransferase 2)
- LIPA (lipase A, lysosomal acid type)
- APOC3 (apolipoprotein C3)
- CPT1A (carnitine palmitoyltransferase 1A)
- APOA4 (apolipoprotein A4)
- LIPE (lipase E, hormone sensitive type)
- APOB (apolipoprotein B)
- P4HB (prolyl 4-hydroxylase subunit beta)
- CPT2 (carnitine palmitoyltransferase 2)
- APOE (apolipoprotein E)
- APOA5 (apolipoprotein A5)
- APOA1 (apolipoprotein A1)
- CETP (cholesteryl ester transfer protein)
- PNLIP (pancreatic lipase)
- MTTP (microsomal triglyceride transfer protein)
- CEL (carboxyl ester lipase)
- MOGAT2 (monoacylglycerol O-acyltransferase 2)
- LIPF (lipase F, gastric type)
- DGAT1 (diacylglycerol O-acyltransferase 1)
- MOGAT1 (monoacylglycerol O-acyltransferase 1)
- PNLIPRP1 (pancreatic lipase related protein 1)
- SLC27A1 (solute carrier family 27 member 1)
- LIPC (lipase C, hepatic type)
- CPT1B (carnitine palmitoyltransferase 1B)
- CES1 (carboxylesterase 1)
- LIPG (lipase G, endothelial type)
- MGLL (monoglyceride lipase)
- PNPLA3 (patatin like domain 3, 1-acylglycerol-3-phosphate O-acyltransferase)
- MOGAT3 (monoacylglycerol O-acyltransferase 3)
- LPL (lipoprotein lipase)
- PNPLA4 (patatin like domain 4, phospholipase and triacylglycerol lipase)
- PNLIPRP2 (pancreatic lipase related protein 2 (gene/pseudogene))

Set: TG(22:5(4Z,7Z,10Z,13Z,16Z)/16:0/22:5(4Z,7Z,10Z,13Z,16Z))
Link: http://www.hmdb.ca/metabolites/HMDB54925
